Organism: Mus musculus
Source: Gene Ontology annotations
Aspect: biological process
Evidence codes: ISO sequence orthology; ISS sequence or structural similarity

Genes annotated directly (1):
- Carmil2 (capping protein regulator and myosin 1 linker 2): involved in, ISS; ISO

Further genes annotated to more specific terms (26):
Gbf1, Ptk7, Tcf15, Fscn1, Ophn1, Prkci, Crb3, Myo9a, Rhoa, Lama1, Foxj1, Syne4, Cdc42, Patj, Msn, Foxf1, Ift20, Scrib, Camsap3, Ttc8, Fat1, Spag6l, Sh3bp1, Nherf1, Map1b,
Wnt5a

GO term: establishment or maintenance of monopolar cell polarity
Any cellular process that results in the specification, formation or maintenance of monopolar intracellular organization or cell growth patterns. Monopolar cell organization is directional organization along an axis.
Identifier: GO:0061339
Parent terms: is a establishment or maintenance of cell polarity
Child terms with annotated genes: establishment of monopolar cell polarity (26)
